WDR45B
Homo sapiens, miEAA, NPInter mature

microRNAs (3):
- hsa-miR-455-3p
- hsa-miR-744-3p
- hsa-miR-766-3p
